PMC6262310-Table 4.XLSX-miR-3064-TGFBR2 TGFBR2
Homo sapiens, Enrichr library Rummagene kinases

Study: PMC6262310
Set type: gene sets mined from supplementary tables of open-access papers
Resource: https://rummagene.com/

Genes (12):
- CYLD (CYLD lysine 63 deubiquitinase)
- GLI2 (GLI family zinc finger 2)
- IRF4 (interferon regulatory factor 4)
- JAG2 (jagged canonical Notch ligand 2)
- NFATC2 (nuclear factor of activated T cells 2)
- PRDM1 (PR/SET domain 1)
- PRDM16 (PR/SET domain 16)
- RFTN1 (raftlin, lipid raft linker 1)
- STAT5B (signal transducer and activator of transcription 5B)
- SYK (spleen associated tyrosine kinase)
- TSC1 (TSC complex subunit 1)
- ZBTB16 (zinc finger and BTB domain containing 16)
